cytokinin-activated signaling pathway
Dictyostelium discoideum, Gene Ontology annotations

The series of molecular signals generated by the binding of a cytokinin to a receptor, and ending with the regulation of a downstream cellular process, e.g. transcription.

Identifier: GO:0009736
Synonyms: cytokinin mediated signalling; cytokinin signaling
Parent terms: is a hormone-mediated signaling pathway; part of cellular response to cytokinin stimulus
Aspect: biological process
Evidence codes: IMP mutant phenotype

Genes annotated directly (2):
- acrA (adenylate cyclase): acts upstream of or within, IMP PMID:18216168
- dhkB (HisK family protein kinase): acts upstream of or within, IMP PMID:18216168
